Organism: Homo sapiens
Source: miEAA, miRTarBase mature

microRNAs (2):
hsa-miR-335-5p, hsa-miR-31-5p

microRNA set: IL25
